GO term: epithelial cell fate commitment
Species: Mus musculus
Database: Gene Ontology annotations
Description: The process in which the developmental fate of a cell becomes restricted such that it will develop into an epithelial cell.
Identifier: GO:0072148
Parent terms: is a cell fate commitment; part of epithelial cell differentiation
Child terms with annotated genes: pancreatic A cell fate commitment (2); type B pancreatic cell fate commitment (1); pancreatic PP cell fate commitment (2); Sertoli cell fate commitment (1); endothelial cell fate commitment (9)
Aspect: biological process
Evidence codes: IDA direct assay; IMP mutant phenotype; ISO sequence orthology

Genes annotated directly (5):
- Arx (aristaless related homeobox): acts upstream of or within, IMP (occurs in pyloric antrum; results in commitment to type G enteroendocrine cell) PMID:22387004; IMP (occurs in body of stomach; results in commitment to type A cell of stomach) PMID:22387004
- Fgfr3 (fibroblast growth factor receptor 3): acts upstream of or within, IMP (occurs in small intestine; results in commitment to paneth cell) PMID:19407216
- Mir450b (microRNA 450b): acts upstream of or within, ISO PMID:22367714
- Gata4 (GATA binding protein 4): acts upstream of or within, IMP (occurs in jejunum; results in commitment to goblet cell) PMID:16940177
- Chrd (chordin): involved in, IDA PMID:11969257

Further genes annotated to more specific terms (12):
- Rara (retinoic acid receptor, alpha)
- Sptbn4 (spectrin beta, non-erythrocytic 4)
- Nr2f2 (nuclear receptor subfamily 2, group F, member 2)
- Acvr1 (activin A receptor, type 1)
- Hoxa13 (homeobox A13)
- Prox1 (prospero homeobox 1)
- Pdpn (podoplanin)
- Neurod1 (neurogenic differentiation 1)
- Dll1 (delta like canonical Notch ligand 1)
- Nkx2-2 (NK2 homeobox 2)
- Rbpj (recombination signal binding protein for immunoglobulin kappa J region)
- Flvcr2 (feline leukemia virus subgroup C cellular receptor 2)
